# MP_THORACIC_AORTA_ANEURYSM

Organism: Mus musculus
Source: MSigDB 2026.2.Mm, Mammalian Phenotype Ontology

a protruding sac formed by the dilation of the wall of the part of the aorta that extends from the origin at the heart to the diaphragm, resulting from a weakening of the vessel wall

Members (6):
- Efemp2 (epidermal growth factor-containing fibulin-like extracellular matrix protein 2)
- Fbn1 (fibrillin 1)
- Klf15 (Kruppel-like transcription factor 15)
- Mus81 (MUS81 structure-specific endonuclease subunit)
- Tgfbr1 (transforming growth factor, beta receptor I)
- Tgfbr2 (transforming growth factor, beta receptor II)

Exact source: MP:0010658
